# miR-21-5p/590-5p

Organism: Homo sapiens
Source: TargetScan Human 7.2
Method: predicted from conserved seed matches in 3' UTRs; 8mer sites are usually the strongest, then 7mer-m8 and 7mer-A1

Predicted targets whose best site is 3comp (1):
- BRWD1 (bromodomain and WD repeat domain containing 1)

Predicted targets whose best site is 7mer-a1 (62):
- HNRNPU (heterogeneous nuclear ribonucleoprotein U)
- THBD (thrombomodulin)
- OLR1 (oxidized low density lipoprotein receptor 1)
- ROBO2 (roundabout guidance receptor 2)
- SPART (spartin)
- SEMA3A (semaphorin 3A)
- DCUN1D3 (defective in cullin neddylation 1 domain containing 3)
- ADGRE5 (adhesion G protein-coupled receptor E5)
- HDAC9 (histone deacetylase 9)
- BCL2 (BCL2 apoptosis regulator)
- PTGR3 (prostaglandin reductase 3)
- SNX11 (sorting nexin 11)
- RBMS3 (RNA binding motif single stranded interacting protein 3)
- BTG2 (BTG anti-proliferation factor 2)
- TRIM33 (tripartite motif containing 33)
- PYGO1 (pygopus family PHD finger 1)
- PRP4K (pre-mRNA processing factor kinase PRP4K)
- CADM2 (cell adhesion molecule 2)
- SESN1 (sestrin 1)
- GAB1 (GRB2 associated binding protein 1)
- MOSMO (modulator of smoothened)
- BCL11B (BCL11 transcription factor B)
- MXD1 (MAX dimerization protein 1)
- PRKCE (protein kinase C epsilon)
- CD47 (CD47 molecule)
- KAT6A (lysine acetyltransferase 6A)
- RNF24 (ring finger protein 24)
- AP3M1 (adaptor related protein complex 3 subunit mu 1)
- TNS1 (tensin 1)
- FZD8 (frizzled class receptor 8)
- CMC1 (C-X9-C motif containing 1)
- MINDY2 (MINDY lysine 48 deubiquitinase 2)
- MRPL49 (mitochondrial ribosomal protein L49)
- AKIRIN1 (akirin 1)
- MIA3 (MIA SH3 domain ER export factor 3)
- GLYR1 (glyoxylate reductase 1 homolog)
- RASA1 (RAS p21 protein activator 1)
- ACVR2A (activin A receptor type 2A)
- MSX1 (msh homeobox 1)
- PINX1 (PIN2 (TERF1) interacting telomerase inhibitor 1)
- SLC2A4RG (SLC2A4 regulator)
- RELCH (RAB11 binding and LisH domain, coiled-coil and HEAT repeat containing)
- EGR3 (early growth response 3)
- IFFO2 (intermediate filament family orphan 2)
- POM121C (POM121 transmembrane nucleoporin C)
- RYBP (RING1 and YY1 binding protein)
- ABCD2 (ATP binding cassette subfamily D member 2)
- AP5M1 (adaptor related protein complex 5 subunit mu 1)
- ETNK1 (ethanolamine kinase 1)
- COQ10B (coenzyme Q10B)
- FAM107B (family with sequence similarity 107 member B)
- TRMT5 (tRNA methyltransferase 5)
- RGS7BP (regulator of G protein signaling 7 binding protein)
- MSL1 (MSL complex subunit 1)
- TMEM132E-DT (TMEM132E divergent transcript)
- ASF1A (anti-silencing function 1A histone chaperone)
- PURA (purine rich element binding protein A)
- VASH2 (vasohibin 2)
- PDZD8 (PDZ domain containing 8)
- CREBRF (CREB3 regulatory factor)
- HECTD1 (HECT domain E3 ubiquitin protein ligase 1)
- NBEA (neurobeachin)

Predicted targets whose best site is 7mer-m8 (180):
FMN1 BOLL ZBTB8A DAG1 CDKN2C PTPN14 CREBL2 TENM4 CNOT8 MAP3K8 RBM22 TSPAN2 SPPL3 ABHD10 MKX CCDC171 ZCCHC3 AIF1L RPRD1A PHF14 HSPA13 CNOT6 FCHO2 ANKRD33B PITX2
UBR3 MARCHF5 MBLAC2 TRAPPC8 JPH1 PLAG1 PFKM TNPO3 DNAJA2 ERG UBN2 MEGF9 POC1B SASH1 KCNA1 ZNF704 ZFP36L2 TIAM1 AGO2 MBNL3 KLF9 PLD1 HYCC2 LMBR1 XKR4
EIF4EBP2 IL6ST NETO2 FIRRM RHOB MBNL1 SOX2 RAB22A NELL2 RPS6KA3 WWP1 STAT3 RAD21 FGF7 SATB1 PSRC1 TNKS RSRC2 PTPN9 BRWD3 SNX19 SPRY4 TLK2 PPP1R3B CBX4
GLCCI1 PCBP2 ROR1 DNAJC16 VTA1 BMP3 C11orf87 LIFR NECTIN3 FOXP2 NTF3 RDX DMRTC1B TRPM7 LCOR MTAP NUDT5 FOXG1 METAP1 LEMD3 ACBD5 BCAS3 ACVR1C BAHD1 ADNP
PCBP1 CNTFR MEF2C DNAJB14 XKR6 NFAT5 PIK3R1 MTHFD1 CHD7 SNX29 TMEM260 PDE3A RPP25 TGFBR2 CRIM1 HNRNPK DAZL VHL GNG12 RNF111 MCAM COL4A1 GTPBP1 TET1 CADM1
S100A10 CCL22 NPAS3 MYCL RETSAT SUZ12 LRP6 RFFL SERP1 KLHL42 PANK3 FHDC1 RBPJ TAGAP TBX2 WNK3 CD69 MTMR12 ALX1 WNT2B AAK1 FBXO11 MAPK10 SRSF3 HGF
CDK6 TENT5A OSR1 CHIC1 SESN3 FOXP1 EFNA2 NIPBL NEGR1 SLMAP PAIP2B FTO ESM1 TNPO1 NAA50 TNRC6B DST MAPK1 FAT3 KLF6 THRB SLC10A7 SESTD1 ENSG00000267618 ARHGEF12
SOX6 STK40 PAN3 PPP3CA KCNK10

Predicted targets whose best site is 8mer (141):
- ADGRG2 (adhesion G protein-coupled receptor G2)
- AGO4 (argonaute RISC component 4)
- ALX4 (ALX homeobox 4)
- ANKRD46 (ankyrin repeat domain 46)
- AP1AR (adaptor related protein complex 1 associated regulatory protein)
- ARHGAP24 (Rho GTPase activating protein 24)
- ARMC10 (armadillo repeat containing 10)
- ARMCX1 (armadillo repeat containing X-linked 1)
- ATXN3 (ataxin 3)
- BCL7A (BAF chromatin remodeling complex subunit BCL7A)
- BEST3 (bestrophin 3)
- BMPR2 (bone morphogenetic protein receptor type 2)
- BNC2 (basonuclin zinc finger protein 2)
- C17orf75 (chromosome 17 open reading frame 75)
- C4orf54 (chromosome 4 open reading frame 54)
- CASKIN1 (CASK interacting protein 1)
- CCL1 (C-C motif chemokine ligand 1)
- CCL20 (C-C motif chemokine ligand 20)
- CCR7 (C-C motif chemokine receptor 7)
- CDC25A (cell division cycle 25A)
- CPEB3 (cytoplasmic polyadenylation element binding protein 3)
- CRYBG2 (crystallin beta-gamma domain containing 2)
- CSRNP3 (cysteine and serine rich nuclear protein 3)
- CYB5R4 (cytochrome b5 reductase 4)
- DCAF7 (DDB1 and CUL4 associated factor 7)
- DUSP8 (dual specificity phosphatase 8)
- EDNRB (endothelin receptor type B)
- EHD1 (EH domain containing 1)
- ELF2 (E74 like ETS transcription factor 2)
- EPHA4 (EPH receptor A4)
- EXTL3 (exostosin like glycosyltransferase 3)
- FAM13A (family with sequence similarity 13 member A)
- FASLG (Fas ligand)
- FBXO28 (F-box protein 28)
- FGD4 (FYVE, RhoGEF and PH domain containing 4)
- FGF18 (fibroblast growth factor 18)
- FRS2 (fibroblast growth factor receptor substrate 2)
- GABRB2 (gamma-aminobutyric acid type A receptor subunit beta2)
- GATAD2B (GATA zinc finger domain containing 2B)
- GID4 (GID complex subunit 4 homolog)
- GLIS2 (GLIS family zinc finger 2)
- GMFB (glia maturation factor beta)
- GPC4 (glypican 4)
- GRAMD2B (GRAM domain containing 2B)
- GTPBP10 (GTP binding protein 10)
- GXYLT1 (glucoside xylosyltransferase 1)
- HIPK3 (homeodomain interacting protein kinase 3)
- HRK (harakiri, BCL2 interacting protein)
- IL12A (interleukin 12A)
- IL6R (interleukin 6 receptor)
- JAG1 (jagged canonical Notch ligand 1)
- KBTBD6 (kelch repeat and BTB domain containing 6)
- KBTBD7 (kelch repeat and BTB domain containing 7)
- KDM7A (lysine demethylase 7A)
- KLF12 (KLF transcription factor 12)
- KLF3 (KLF transcription factor 3)
- KLF5 (KLF transcription factor 5)
- KLHL15 (kelch like family member 15)
- KPNA4 (karyopherin subunit alpha 4)
- KRIT1 (KRIT1 ankyrin repeat containing)
- LANCL1 (LanC like glutathione S-transferase 1)
- LRRC57 (leucine rich repeat containing 57)
- MAP2K3 (mitogen-activated protein kinase kinase 3)
- MAP3K1 (mitogen-activated protein kinase kinase kinase 1)
- MARCHF6 (membrane associated ring-CH-type finger 6)
- MATN2 (matrilin 2)
- MCMBP (minichromosome maintenance complex binding protein)
- MEIS1 (Meis homeobox 1)
- MICAL2 (microtubule associated monooxygenase, calponin and LIM domain containing 2)
- MICALL1 (MICAL like 1)
- MPRIP (myosin phosphatase Rho interacting protein)
- MRPL45 (mitochondrial ribosomal protein L45)
- MSH2 (mutS homolog 2)
- NFIA (nuclear factor I A)
- NFIB (nuclear factor I B)
- NHS (NHS actin remodeling regulator)
- NIPAL1 (NIPA like domain containing 1)
- PAG1 (phosphoprotein membrane anchor with glycosphingolipid microdomains 1)
- PBRM1 (polybromo 1)
- PCSK6 (proprotein convertase subtilisin/kexin type 6)
- PDCD4 (programmed cell death 4)
- PDZD2 (PDZ domain containing 2)
- PELI1 (pellino E3 ubiquitin protein ligase 1)
- PI15 (peptidase inhibitor 15)
- PIKFYVE (phosphoinositide kinase, FYVE-type zinc finger containing)
- PLEKHA1 (pleckstrin homology domain containing A1)
- PPP1R3A (protein phosphatase 1 regulatory subunit 3A)
- PRRG4 (proline rich and Gla domain 4)
- PURB (purine rich element binding protein B)
- PURG (purine rich element binding protein G)
- RAB11A (RAB11A, member RAS oncogene family)
- RALGPS2 (Ral GEF with PH domain and SH3 binding motif 2)
- RASA2 (RAS p21 protein activator 2)
- RASEF (RAS and EF-hand domain containing)
- RASGRP1 (RAS guanyl releasing protein 1)
- RAVER2 (ribonucleoprotein, PTB binding 2)
- RECK (reversion inducing cysteine rich protein with kazal motifs)
- RMND5A (required for meiotic nuclear division 5 homolog A)
- RNFT1 (ring finger protein, transmembrane 1)
- RP2 (RP2 activator of ARL3 GTPase)
- RSAD2 (radical S-adenosyl methionine domain containing 2)
- RTN4 (reticulon 4)
- SAMD8 (sterile alpha motif domain containing 8)
- SCML2 (Scm polycomb group protein like 2)
- SCRN1 (secernin 1)
- SEMA3E (semaphorin 3E)
- SKI (SKI proto-oncogene)
- SKP2 (S-phase kinase associated protein 2)
- SLC16A10 (solute carrier family 16 member 10)
- SLC30A10 (solute carrier family 30 member 10)
- SLC8A3 (solute carrier family 8 member A3)
- SMAD7 (SMAD family member 7)
- SMARCD1 (SWI/SNF related BAF chromatin remodeling complex subunit D1)
- SNTB2 (syntrophin beta 2)
- SOCS6 (suppressor of cytokine signaling 6)
- SOWAHC (sosondowah ankyrin repeat domain family member C)
- SOX5 (SRY-box transcription factor 5)
- SPRY1 (sprouty RTK signaling antagonist 1)
- SPRY2 (sprouty RTK signaling antagonist 2)
- SRL (sarcalumenin)
- ST3GAL6 (ST3 beta-galactoside alpha-2,3-sialyltransferase 6)
- ST6GAL1 (ST6 beta-galactoside alpha-2,6-sialyltransferase 1)
- STAG2 (STAG2 cohesin complex component)
- STRN (striatin)
- TADA2A (transcriptional adaptor 2A)
- TESK2 (testis associated actin remodelling kinase 2)
- TGFB2 (transforming growth factor beta 2)
- TGFBI (transforming growth factor beta induced)
- TIGD2 (tigger transposable element derived 2)
- TIMP3 (TIMP metallopeptidase inhibitor 3)
- TMEM170A (transmembrane protein 170A)
- UBE2D3 (ubiquitin conjugating enzyme E2 D3)
- UNC80 (unc-80 subunit of NALCN channel complex)
- VCL (vinculin)
- XKR8 (XK related 8)
- YAP1 (Yes1 associated transcriptional regulator)
- YOD1 (YOD1 deubiquitinase)
- ZBTB47 (zinc finger and BTB domain containing 47)
- ZNF207 (zinc finger protein 207)
- ZNF367 (zinc finger protein 367)
- ZSWIM6 (zinc finger SWIM-type containing 6)
